positive regulation of nematode pharynx morphogenesis
Caenorhabditis elegans, Gene Ontology annotations

Any process that activates or increases the frequency, rate or extent of nematode pharynx morphogenesis.

Identifier: GO:0110043
Parent terms: is a regulation of nematode pharynx morphogenesis; is a positive regulation of animal organ morphogenesis
Regulates: positively regulates nematode pharynx morphogenesis
Aspect: biological process
Evidence codes: IMP mutant phenotype

Genes annotated directly (1):
- hlh-6 (Helix-loop-helix protein 6): involved in, IMP PMID:18927627
